lissencephaly 8
Rattus norvegicus, Rat Genome Database disease ontology annotations

A lissencephaly characterized by delayed psychomotor development, intellectual disability with poor or absent speech, early-onset refractory seizures, and hypotonia that has material basis in homozygous or compound heterozygous mutation in the TMTC3 gene on chromosome 12q21.32.

Identifier: DOID:0112233
Synonyms: LIS8; TMTC3-RELATED CONDITION
Parent terms: is a lissencephaly; is a autosomal recessive disease
Evidence codes: ISO sequence orthology

Genes annotated directly (1):
- Tmtc3 (transmembrane O-mannosyltransferase targeting cadherins 3): ISO from OMIM; ISO from ClinVar PMID:25741868
